reticulophagy
Nakaseomyces glabratus CBS 138, Gene Ontology annotations

The selective autohagy process in which parts of the endoplasmic reticulum are loaded into autophagosomes, delivered to the vacuole, and degraded in response to changing cellular conditions.

Identifier: GO:0061709
Synonyms: autophagy of the endoplasmic reticulum; autophagy of the ER; endoplasmic reticulum autophagy; ER autophagy; ER-phagy
Parent terms: is a macroautophagy
Aspect: biological process
Evidence codes: IEA electronic annotation

Genes annotated directly (2):
- CAGL0J01001g: acts upstream of or within, IEA
- CAGL0M02343g: acts upstream of or within, IEA
